# REACTOME_SLC_MEDIATED_TRANSPORT_OF_ORGANIC_ANIONS

Organism: Homo sapiens
Source: MSigDB 2026.2.Hs, Reactome pathways

SLC-mediated transport of organic anions

Members (38):
- SLCO1C1 (solute carrier organic anion transporter family member 1C1)
- SLCO1B1 (solute carrier organic anion transporter family member 1B1)
- EMB (embigin)
- SLC13A2 (solute carrier family 13 member 2)
- SLCO1A2 (solute carrier organic anion transporter family member 1A2)
- SLC25A11 (solute carrier family 25 member 11)
- BSG (basigin (Ok blood group))
- SLC44A4 (solute carrier family 44 member 4)
- SLC25A10 (solute carrier family 25 member 10)
- SLC5A8 (solute carrier family 5 member 8)
- SLC44A2 (solute carrier family 44 member 2 (CTL2 blood group))
- SLC16A1 (solute carrier family 16 member 1)
- SLC16A7 (solute carrier family 16 member 7)
- SLC25A1 (solute carrier family 25 member 1)
- SLC22A12 (solute carrier family 22 member 12)
- SLC44A1 (solute carrier family 44 member 1)
- SLC13A3 (solute carrier family 13 member 3)
- SLC44A5 (solute carrier family 44 member 5)
- SLC44A3 (solute carrier family 44 member 3)
- SLC16A8 (solute carrier family 16 member 8)
- SLC22A8 (solute carrier family 22 member 8)
- AVP (arginine vasopressin)
- SLC16A2 (solute carrier family 16 member 2)
- SLCO1B3 (solute carrier organic anion transporter family member 1B3)
- SLCO2A1 (solute carrier organic anion transporter family member 2A1)
- SLCO2B1 (solute carrier organic anion transporter family member 2B1)
- SLC10A6 (solute carrier family 10 member 6)
- SLC13A5 (solute carrier family 13 member 5)
- SLC22A6 (solute carrier family 22 member 6)
- SLC22A7 (solute carrier family 22 member 7)
- SLC22A11 (solute carrier family 22 member 11)
- SLCO3A1 (solute carrier organic anion transporter family member 3A1)
- SLCO4C1 (solute carrier organic anion transporter family member 4C1)
- SLC16A3 (solute carrier family 16 member 3)
- SLCO4A1 (solute carrier organic anion transporter family member 4A1)
- SLC5A12 (solute carrier family 5 member 12)
- SLC5A7 (solute carrier family 5 member 7)
- SLC17A5 (solute carrier family 17 member 5)

Exact source: R-HSA-9955298
